GO term: cytoplasmic exosome (RNase complex)
Species: Sus scrofa
Database: Gene Ontology annotations
Description: A ribonuclease complex that has 3-prime to 5-prime processive hydrolytic exoribonuclease activity producing 5-prime-phosphomonoesters. Participates in a multitude of cellular RNA processing and degradation events preventing nuclear export and/or translation of aberrant RNAs. Restricted to processing linear and circular single-stranded RNAs (ssRNA) only. RNAs with complex secondary structures may have to be unwound or pre-processed by co-factors prior to entering the complex, esp if the 3-prime end is structured.
Identifier: GO:0000177
Synonyms: cytoplasmic exosome (ribonuclease complex); cytoplasmic exosome multienzyme ribonuclease complex; prokaryotic exosome multienzyme ribonuclease complex
Parent terms: is a exosome (RNase complex); part of cytoplasm
Aspect: cellular component
Evidence codes: IBA biological aspect of ancestor; IEA electronic annotation

Genes annotated directly (3):
- DIS3L (DIS3 like exosome 3'-5' exoribonuclease): part of, IBA; IEA
- CARHSP1 (calcium regulated heat stable protein 1): colocalizes with, IEA
- EXOSC3 (exosome component 3): part of, IBA; IEA

Genes annotated directly: part of, IBA (8):
- EXOSC1 (exosome component 1)
- EXOSC9 (exosome component 9)
- EXOSC2 (exosome component 2)
- EXOSC4 (exosome component 4)
- DIS3 (DIS3 homolog, exosome endoribonuclease and 3'-5' exoribonuclease)
- EXOSC7 (exosome component 7)
- EXOSC8 (exosome component 8)
- EXOSC6 (exosome component 6)
